# HOXB1 (homeobox B1)

Organism: Homo sapiens
Source: ChEA3 tissue library, innate immunity
Content: genes co-expressed with the factor in samples of this tissue

Co-expressed genes (299):
RP11-756P10.1, RPL36P19, RP11-32A1.2, GLYATL1P4, IFNL1, HOXC11, NEXN, IGLJCOR18, AC006987.6, RP13-644M16.1, RP11-428G5.1, RP11-419C19.1, CTAGE6, IFNA1, IFNA16, MARK2P11, RP11-223J6.1, MOCS1P1, PGBD4P5, RP11-102D18.1, RP11-197O8.1, XKRYP1, XKRYP2, RP11-44N12.4, ABC9-43961700F1.1,
NPPC, RPL31P53, IFNA5, IFNE, PROKR2, IFNWP19, RP11-379J13.1, OR2AS1P, IFNA10, ALPI, KRTAP19-5, PDX1, PMCH, OR4D6, CTD-2033D24.2, MTCO1P5, IFNA21, IFNA13, FOXA1, OR6C66P, NR5A2, RP11-116B13.1, IFNB1, FGB, PZP2P,
SNRPEP8, RPL23AP10, LL0XNC01-105G4.3, MTCO2P16, IFNA6, RP13-36G14.3, IFNA14, IFNW1, GCSAML, POU3F1, OR5A1, IFNA4, SHISA3, ADGRF4, PRSS59P, CTB-60E11.11, TMEM267, DBF4, KCNK18, OR4K8P, IFNA17, RP11-28O3.1, HMGB1P17, OR10J5, CTD-2132H18.5,
KRT18P1, NEU4, IFNWP4, MEI4, RP11-530I17.2, SYNPO, RP11-360D2.1, GU182353.1, ADAM20P2, PRAMEF22, KRT18P22, MMP13, RP11-140C18.2, IFNWP15, RP1-241P17.7, S100A14, SMPX, PNOC, IFNA7, MGARP, GSTA3, OR5BP1P, RP11-216P16.7, RP11-79J24.1, SPAG6,
VN1R13P, DKK1, DUX4L9, RP11-401G5.1, GPR15LG, RP11-6B19.3, APOA1, RP6-60B16.1, TRIM43CP, GSTA7P, RP11-294J22.5, RAMP2, OR4D10, OR6E1P, HSPD1P10, MS4A12, MBOAT4, RP11-146P2.1, ZNF90P2, AC104057.1, RP11-385M4.3, ZSCAN12P1, IFNA2, RP11-332G1.1, PUS10,
OR7H1P, SCGB2A1, RP11-113K21.3, MOS, KRT17P8, HARS1, SCARA5, DPP3P2, IFNA8, VGLL2, RP11-753E22.2, IFIT2, SLC25A38P1, KCNH4, FOXC1, KRTAP9-2, NTF6A, GLYATL1B, RP11-391J13.1, BNIP3P18, ANKRD20A17P, VN1R20P, IFNWP9, BMP4, SEC24A,
MIA, BTBD17, FGF7P1, IFNL3, OR14J1, ERG, RP11-341G5.2, UGT1A4, ATP8A2P2, RP11-3L10.2, UBE2F-SCLY, OR4A21P, TSPAN13, RP11-395E19.4, RP11-139E19.2, FAM166AP5, MTND3P17, IGHVIII-5-2, SERPINB13, FABP5P6, RP1-302G2.5, MPL, RP11-47A17.2, CTC-295J13.3, LMCD1,
NT5C1B-RDH14, KHK, WNT10A, CLCA3P, RP11-358N4.5, OR5A2, TRIM64DP, CLEC2D, RP11-158I3.1, SCAND3P1, TRANK1, CERS6, CICP22, RNF115, ERICH3, CRYBA4, BCL2L13, GPR50, PPP1R15A, RP11-163O19.8, USP9YP13, MORF4L1P7, LINC02914, RP11-11A9.1, PTGES3P2,
CTBP2P6, RP11-811I15.1, RP11-231N9.1, CRTAC1, THAP12P5, RP11-325K19.2, BET1, COL11A2, RP11-746P2.6, PASD1, TCEAL6, CIB2, TMEM131, ARHGAP42, KLHL41, HSP90AA1, RP4-724P12.1, DSC1, RP11-111E14.2, OTOS, UBE2A, RPL7AP56, AMBP, AP000445.2, NSRP1P1,
OR5G5P, HYDIN, TAS2R42, IKZF2, RP11-529A4.7, HAO2, NXT2, INTS4P1, IVL, PCNAP4, IFNL2, CTD-2014N11.2, FBXW10B, GET4, BCL2L11, IFNA22P, SYP, RP11-472G23.3, AC009892.5, SCGB1C1, HSPA1B, OTUD4P1, SOX3, CEP126, ANKRD36B,
KCNG2, HMGN2P47, CDR2, IL18RAP, WARS1P1, CTD-2535P7.1, OR7E108P, C8orf48, HMGN1P34, RP3-369A17.6, PTGER3, NLRP7, RP11-420J11.1, WHR1B, OR4S1, BECN1P2, TLR7, SH2D4A, AC114814.2, LZTFL1, HAO1, RP11-365P13.6, ATP8B2, GPR32P1, IFNWP18,
KRT75, AC006328.1, AC012005.2, RP11-807E13.2, DNAJB4, C3orf36, ROR2, SYT2, LIN52, VN1R79P, CEACAM1, ANP32BP2, XRCC6P1, RP5-901A4.4, OR10Q1, TRIM55, BSPRY, MTND4P4, ERLN, RP11-561N12.8, MRGPRX1, ARHGAP11B, BMP15, NONOP2
